GO term: replisome
Species: Pseudomonas aeruginosa PAO1
Database: Gene Ontology annotations
Description: A multi-component enzymatic machine at the replication fork which mediates DNA replication. Includes DNA primase, one or more DNA polymerases, DNA helicases, and other proteins.
Identifier: GO:0030894
Parent terms: is a protein-DNA complex; part of replication fork
Child terms with annotated genes: primosome complex (7); replication inhibiting complex (1)
Aspect: cellular component
Evidence codes: IBA biological aspect of ancestor

Genes annotated directly (1):
- recQ (ATP-dependent DNA helicase RecQ): part of, IBA

Further genes annotated to more specific terms (8):
- dnaB (replicative DNA helicase)
- dnaG (DNA primase)
- hupB (DNA-binding protein HU)
- PA0962 (DNA-binding stress protein)
- PA3940 (DNA binding protein)
- PA4425 (phosphoheptose isomerase)
- PA5348 (DNA-binding protein)
- priA (primosome assembly protein PriA)
